CDK7 (cyclin dependent kinase 7) (part 4 of 5)
Homo sapiens, GTRD 20.06

Method: at least one ChIP-seq meta-cluster of the factor in the promoter, -1000 to +100 bp from the transcription start site

Bound genes, continued:
IMPA1, NAGLU, ARL6IP6, MAPRE1, ZNF786, CCNJL, TRMT6, GOLGA5, FITM2, MRPS21, OTOP2, ENSG00000232909, DNAJB6, MRGBP, TST, SCAP, C1orf53, TRAV18, TBX6, ECE2, ENSG00000235280, ATP8B3, SCAND1, MSS51, TMEM72-AS1,
AKNA, NSL1, KPNA6, PTPN1, HPGD, ENSG00000233081, ABTB2, SLC20A2, ST8SIA4, COQ9, RBM45, CFAP73, MTFP1, ZW10, UFSP2, CCNF, EFHB, TSPYL5, PRMT9, SSBP1, QSOX1, MRM3, ZNF121, ENSG00000270876, SRP14,
THOC3, RCSD1, LINC00240, ADAM17, PDLIM2, AC007656.2, TMC6, ZFYVE19, NKILA, TCTN1, TAPBPL, NDUFA8, YIPF3, ADAMTS7P1, ASB8, GDI1, DNAAF9, RPL10A, ENSG00000225264, AC008438.2, GPR199P, RC3H2, SATB1, ERICH1, SLAMF6,
CHCHD3, C9orf78, PPP1R12A, LOC100996660, TRAV5, AL031848.2, FAM110A, FLI1, AC092811.1, KLHL21, IL2RA, ZNF674, INTS2, GABRA6, PLOD3, ENSG00000264070, GCDH, ACADM, CSTF2T, TCIRG1, AC005523.1, CCNH, AC100835.1, AK6, CDK5RAP2,
CRKL, NUDT17, SCAMP4, RPS17P6, TRMT61B, TNFRSF13B, KIAA1143, CCDC13, ZNF224, ENSG00000257941, AC090844.2, AC092143.2, KIF21B, MEF2C, ZNF740, AL355075.3, GTF2IRD1P1, MLLT1, GPR155, RPS16, CA5BP1, SAMD4A, ENSG00000257052, AL161729.2, ECH1,
SCAF8, CTSA, LINC02693, CAPZA2, SREK1, LMNA, AC009133.4, FASTKD2, KYAT3, STK4-DT, PPT2, PI16, PLK3, PRPF40A, SIAH1, PRKRIP1, TCP11L1, CFAP210, PLEKHB2, RPL7A, R3HDM4, HCFC1, C1GALT1, RILPL1, DNAJC21,
RPRD1B, ENSG00000271849, AGPAT3, ELK3, PPIL1, ABLIM2, ENSG00000225506, NUP210, ANKRD49, ENSG00000230337, AEN, MOCS3, TFAP2E-AS1, PFAS, NR2F2, ARHGAP22, BCL7A, ERCC8, CCDC30, ENSG00000259404, ENSG00000105793, KIF3C, AC027644.3, TPI1P2, SINHCAF,
ENSG00000263917, RNF150, RNU4-1, TSNAX-DT, ARFRP1, BLZF1, AC243585.2, ENSG00000253618, SCAF4, RNF10, CBX8, DHCR7-DT, PDXDC2P, ZMAT5, ING2, ZNF746, BBS7, AL358115.1, SLC9A6, ENSG00000229766, AC009509.2, ALKBH8, BTK, NFKB1, SNAP23P1,
ITGA3, FAM222B, TXNL1, ZFP14, CUL9, KIAA1958, BYSL, HGH1, ENSG00000258511, AGAP1, LRP10, HMX3, LRRC23, ENSG00000267340, CTNNB1, CCDC191, AC008763.1, DMAC2, NALT1, VTI1B, GRAMD2A, PLPP1, FGFR1, SRP72, NPHP1,
SLC24A1, KDM3B, TMEM168, SPAG17, FBXO32, ICE2, ENSG00000254274, NEIL3, GADD45A, TRIM28, TET3, PLPP3, SDHD, SPATA41, SNAPC4, ENSG00000203307, CDCA4, ENSG00000260282, LINC03052, SMAGP, MAP3K15, KXD1, RITA1, DNAJA2-DT, MKS1,
RTF1, LINC02366, TMEM59, OCEL1, PRODHLP, PDLIM5, PKD2L2, STIM1, NCOA5, FAM161A, SS18, TERC, SNPH, DGLUCY, GLMP, HSD17B7, ATP1A3, POLR1A, AMZ2, SEMA5B, PCF11, RAP1A, HECTD1, ZNF558, RBM41,
LOC105371083, SBF1, ISG20L2, ENSG00000267165, PRKCH, MT-TE, MZT1, SNX2, E2F2, EPB41L4B, DHFR, AP002815.1, IGLV9-49, GNB2, ENSG00000280392, LINC02458, LPGAT1, VPS37D, MRPS5, ENSG00000269038, ETFDH, EIF4E, CHMP2A, BCR, FBXO42,
AATF, RBKS, EMC9, ENSG00000280987, VGF, MPLKIP, FLNB, ROM1, ASPDH, TULP3, SLC4A2, ENSG00000269181, SMARCA2, LEMD3, ANKRD11, ZSCAN29, CRK, LINC02614, SNORA50C, CRCP, TSNAXIP1, CA14, UBE2Q2, NRF1, NSD2,
MRPL21, ENSG00000243479, FMNL1, ENSG00000249572, VAV3-AS1, PDK2, RPAIN, TEX38, KCNJ10, METTL17, RCN1, ENSG00000196826, HIPK3, GALNT7, ARHGEF9, ENSG00000281501, HABP4, C2orf69, SAMD8, ARHGEF19, GPN2, TTC3, CPEB2-DT, UQCRFS1-DT, FAM43A,
ARHGAP32, COPB2-DT, TAF1B, BTG2, FBXO40, TACO1, GRSF1, NARS1, HELZ2, RNY4, CFAP65, CEBPG, FBXO8, RNU5D-1, MCM10, ENSG00000258017, ARID3B, CRY2, MHENCR, ZNF35, RPL26L1-AS1, PDP2, EXOSC7, NSD3, XNDC1N,
MZT2B, ZNF19, ARK2N, DCXR, POLDIP2, NCDN, EIF4G3, SOS1, SBF2-AS1, LYPLA2, PSMB1, ANTXR2, KLRG1, PSMC3IP, C14orf132, UQCC3, RNU6ATAC, AKR7A2, TMEM106C, GNB1, ZNF226, SRXN1, ELF2, KANTR, MAD1L1,
GZMA, CKS2, SMAP2, GALNS, HNRNPAB, USP42, EGR4, ENSG00000272663, DCAKD, NEK11, PGAP1, SF3B4, DAZAP2, NPDC1, ITGAE, LPIN2, SLC25A17, CFAP184, BRIP1, ENSG00000276609, PARP3, ZNF395, HEXIM2, DNAAF10, TXLNB,
ENSG00000262481, UBOX5, ZNF280D, PATL2, SNORA26, ENSG00000279114, SPTY2D1, PPP4R3B, NDUFV3, SYNPO2, CDK2AP1, LOC105375924, ABRAXAS2, DENND6A-DT, DHX35, TSLIG2, WWP1, CPEB3, FUS, AC034102.3, CSH2, GATC, ATXN2, ACTR3, ENSG00000236591,
UBA5, PXK, ATAD2B, MTHFR, SH3BP5L, PGRMC2, IL17RA, AC123595.2, HTT, RANBP2, ADCK5, CHCHD1, TTC28-AS1, AFG1L, ASL, EEF2, ERCC5, DDX39A, SKIC3, RAB40C, FHIP1A-DT, TXN, CSTF1, PANO1, IRAG2,
SNHG7, CCR5, DUSP22, NAF1, ASXL2, RABL2B, AC100791.2, ENSG00000266270, SPTBN1, AC008403.3, SLC19A2, ZNF614, ENSG00000267395, TANK, IFT22, SPECC1L, MTF1, APEX2, AL357078.1, IGHV3-7, USP44, PRKCD, ENSG00000273155, SLC4A7, ATP5MK,
ENSG00000176700, IQCK, GSTO1, ENSG00000228007, NR1H3, DFFB, INPP5A, EXOSC6, PPP2R1B, FAM86JP, MNT, FOXRED1, AP3B1, ENSG00000272282, TSPAN17, RNF168, DENND3, LINC01962, IFIT3, RAB11B, VPS51, IKZF1, ADD1, FAM91A1, LOC124900175,
AGFG1, TAF4, P4HA3, SANBR, ENSG00000245552, ATP7B, LINC01159, AC008764.6, CLIP4, CMTR2, ARHGEF1, ACTB, ENSG00000254732, VAMP2, WSB2, NUBP2, RORC, NR4A1, OSGEPL1-AS1, LEMD2, EIF2AK1, UBE3D, SAT1, ANAPC4, TSEN15,
ENSG00000264488, ZMYND11, ASCC3, RPS4X, DYRK3, API5, DGKZ, MNX1, SOAT1, ZMYND8, DIS3L2, RELL1, CRELD2, GBA2, IFT52, DIDO1, FOXN3-AS1, HSPA6, PLPP6, KHDRBS3, H4C6, HOOK2, ARRB1, MED30, ENSG00000266149,
SLC12A2-DT, SLBP, GH2, AL158152.2, ZNRF1, ECI2, DCBLD2, NFRKB, CCDC9, EIF1AY, OPTN, LTBP3, C1QTNF6, ZNF134, PHF5A, SLC25A39, FEM1B, TMX2, NXT1, USP48, ENSG00000256742, TSPAN4, MRPL3, SEC62, PTGER4,
RUFY1, CTNNBL1, AC103724.3, GCC2, FBXO24, HS1BP3, MED22, CENPL, MIR6737, PHF12, CUTALP, NMT2, CDH23, ZNF521, HEXB, PTEN, PSMC2, AL109945.1, RNPC3-DT, ZNF8, MINDY2-DT, SF1, HIP1, AC100793.2, MSL2,
EEF1G, AC073389.1, COMMD2, CFAP58, CLSTN1, ENSG00000197912, PGLS-DT, APLF, SP3, CYTH1, NAA38, FAM86DP, SDF2L1, RPL23AP82, SFT2D2, IPO9, SNN, SNTG2, MSTO1, EID1, ENSG00000227540, AEBP1, SMU1, ENSG00000255236, NDUFV1,
AP1M1, VPS4A, FAM76B, SH3GLB1, STOML1, ENSG00000251298, MDH1, STRA6, DGKD, ZEB1, TAGAP-AS1, PDCD5, ACTL6A, PPP5C, OXA1L-DT, CTDNEP1, NUP35, ZNF324B, LRRC20, DXO, SP4, ZDHHC5, ABHD17B, PMS2P4, PSME4,
AL732292.2, CRAT, PCED1B-AS1, LINC00602, ENSG00000260927, PEX2, ZFY, CACNB1, PROX1, FADS2, ORC6, ENSG00000260285, STAG1-DT, TRMT10A, NDUFS7, SMPD1, SAT2, CDC73, H4C5, BRD1, NUDT2, TDRD3, EEF1A1, MANF, SLC7A6,
NEK2, AFF4, SIPA1L3, ENSG00000267282, HLA-B, CNTD1, ENSG00000184220, CFAP92, SLC38A6, FBXO34-AS1, AAAS, ERCC2, DYNLL2, PPP4R3B-DT, HSP90AA1, PNPLA3, PRKCA, NYNRIN, ENSG00000203709, ATP8B1-AS1, HCP5, MIR4531, ENSG00000220412, TP53INP2, APOBEC3D,
PPFIA4, AC100836.1, UMODL1, TMEM62, CLNS1A, ENSG00000224418, SFT2D1, DYNC2I2, LOC124900372, BMI1, CLK1, SACK1H, PHF8, HCG25, TREX1, LIN9, SQLE, LINC01679, BBS2, C1orf35, GNA12, U2AF2, KMT2B, ERI1, ENSG00000231424,
AGBL5-AS1, AQR, SCML2, EXOSC10, EMC3, SIX5, ENSG00000267144, RNU6-1276P, RPS6KB1, MYH10, POLR2B, MTATP6P31, COPB2, ENSG00000280385, MRTO4, CRELD1, ENSG00000270419, KIF11, LRRIQ3, LRFN2, NDUFA7, NMT1, SNORA57, ZNF511-PRAP1, PSMD11,
MRPS26, ENSG00000273047, ZNF232, SECISBP2, NPPC, TRIP4, ASNS, PXT1, AC020978.4, CD59, ENSG00000260714, LIMD1, CEP85, KCNAB2, MAML3, LINC01012, FMNL3, MRPL28, ENSG00000267110, PGBD4, PLAC8, LNC-LBCS, WDHD1, CDK5RAP3, ULBP1,
ZP3, DOC2A, UCHL5, ARL16, ENSG00000255872, ZNF763, HPF1, VWA8-AS1, SSU72-AS1, WARS2-AS1, GOLGA2, UBL5, KANSL2, PDLIM1, ENSG00000215838, CRAMP1, PIDD1, GABARAPL1, NFE2L2, SLC35A5, CCSER2, CPSF1, ZKSCAN4, ENSG00000267140, NKD1,
AL022313.2, TMED9, COQ3, MICU3, RAPGEF3, ZNF41, PRMT5-DT, DUSP12, ENSG00000237753, EVI5, CD5, MRPS18B, STAP1, TLE1-DT, ID3, FANCL, OGFOD3, TAF15, HLA-F, AP1B1, SARS2, BANF1, MIR4482, DFFA, HPS6,
NIPSNAP1, HIST1H3B, NAALADL2, AHSA2P, EMC10, THOC1, CCDC106, ZNF75A, MOV10, LINC02352, SRRD, MEX3D, TMEM50A, SLC35F2, TLR9, ABR, DAPK2, GNAQ, ZNF644, ENSG00000231793, OCIAD2, SUCLG2, ZC3H14, MYL12A, PGP,
RASAL1, CDK2, PRRC2B, HES6, DRAM2, HDHD2, LMBR1, ENSG00000265758, FASTK, OXLD1, MAFB, LINC00528, MAP7D3, VSIR, IMMT, MRNIP, SEM1, LRRFIP2, AC009560.1, DNAAF5, AL513211.1, ICAM3, SYT4, SPIRE2, AC009403.2,
FANCG, CPEB4, IDH3G, ENSG00000228293, RANGRF, LAMTOR3, MAN1C1, AL353771.1, KTN1-AS1, TMEM154, TOPBP1, HS6ST1, B3GALT9, PIGT, ENSG00000268889, AL031775.2, ENSG00000261595, ATF6B, ZMYND10, ENSG00000260828, HDAC11, CLCC1, IFT46, MAK, TNFAIP6,
MCM9, FRMD5, ZBTB25, RNF4, RPL41, YAE1, RNVU1-6, NOC4L, SLC41A2, GTF2A1-AS1, EXD1, AP2B1, DYNLL2-DT, NCAM2, ENSG00000229715, KANSL1-AS1, SNHG19, NOL12, NICN1, LIN52, BLVRA, PLCXD1, ENSG00000237947, ETV6, PDCD10,
SF3B1, USP31, SIX1, TRPV2, MGA, MT-TF, OSCAR, ENSG00000272162, PEDS1, ENSG00000272081, ENSG00000225806, SPATA31F1, MIMS1, ALKBH6, RN7SL2, KNL1, ZBED5, ENSG00000281126, NPEPPS, LRRC36, LYRM7, KRT10, ENSG00000258376, ACYP2, FO704657.1,
DRG2, GNPTAB, LEPROT, KLHDC10, LGALSL, OTUD6B-AS1, SLC1A5, ABHD17A, NUDT18, CPSF6, PPP1R13L, PRIMPOL, SYNGAP1, AGA, FBXL6, IFIT1, CIDEB, ZWINT, CYREN, PFKFB3, LRRC1, AL138831.2, TPM4, AXIN1, LINC01756,
AL161756.1, SKAP2, CCNB3, THAP1, GLCE, FSBP, SH2B2, ATP11C, TYSND1, MFAP1, PSAT1, SCAI, TMEM216, FGF22, SPAST, LINC00886, GPR19, CDC40, AL049780.2, SNX16, PER1, PLRG1, PDCD7, GCA, ZCWPW1,
AC246787.2, C6orf62, ARID3A, JADE3, ZNF691, NSMCE4A, IFNGR2, ENSG00000272562, KLHL11, PRPF18, CELSR2, NUCB1, DHX9, SOX2-OT, AL158211.2, TCEANC2, CDK9, TYW5, CCDC184, ENTPD3-AS1, CPTP, TP53TG5, LRPAP1, LINC00662, ENSG00000238123,
UFL1, ATM, PURB, HINT2, SIDT2, WDR75, MIR6745, RAB30-DT, TNIP2, ZNF251, ATOX1, UBE2T, AGPS-DT, KLHL29, HUS1, ENSG00000259687, SUCLG2-DT, SMCO4, TRIM13, IRAK1BP1, CTBS, PTK7, SUFU, GNA15-DT, AC073314.1,
ELMO2, GSTM4, ZNF44, PTPN11, AC073842.2, PIP4P1, CCZ1P1, AF129408.1, GYPC, LINC01806, OOEP-AS1, TUBA3FP, DUS4L, TRAF4, BCORL1, MBNL1, MIGA1, LAMTOR5-AS1, CLUHP3, MIAT, CTB-30L5.1, SEC11C, RIPOR2, RGCC, MAP3K2,
DEF8, TERF2, DOK1, INTS7, GGT1, BCL9L, MAGIX, ARF5, MTFMT, ENSG00000261459, AP003119.3, FOXJ3, TRGV2, OGFOD1, LEPROTL1, DMXL1, NUP93-DT, GPBP1L1, VPS13A, HDAC3, KBTBD11-OT1, PAPSS1, TTC7A, CCNE2, SAR1B,
PPP6R3, ENSG00000267268, ENSG00000260219, ATP1A4, ACVR2A, ENSG00000255517, GHDC, SLC38A1, FAM89A, IRF8, CBX3P2, NRARP, WIPF2, RPSA, ELP6, CRBN, RHPN1-AS1, AL022318.1, ABL2, AC078846.1, CORO7, AKR1B1, FSIP1, LINC01849, ZFAND2A-DT,
NDUFAF5, HIF1A, ANKZF1, PLGRKT, KIF23-AS1, MTERF4, CYB561D2, H2BC14, SPRING1, CD34, SYCE1L, MYO1C, CRYBG1, AL109976.1, ENSG00000236153, TMEM9, DDX11, MRPL43, ENSG00000281311, HOMER2, BCL3, TMEM38B, AC083843.2, RN7SKP175, HAS3,
ENSG00000235151, MRPL40, ST3GAL6, KIF21A, APOBR, PRC1, AC119396.1, NDUFA9, SLC35F5, BTD, DCTN5, ENSG00000247324, BRI3BP, COP1, SLC41A3-AS1, AC015802.4, SURF6, SNORD84, CAD, H2AC14, AMZ2P1, THAP3, CDC6, USP34-DT, HLCS,
CDIPT, FGF9, IFT80, CNIH4, ANGPTL6, GCSHP2, SEMA7A, TMEM167A, VRTN, CHAF1A, MAP2K5-DT, VAPB, APLP2, AMN1, SRRM2, GTF2F1, NABP2, MRPS16, TNFRSF1A, NDEL1, KIAA0319L, PPM1L, FAM111A-DT, DHX16, LGALS8,
SNAPC1, AC016027.1, MTCH1, EMSY-DT, GTF2E2, DPY19L2P2, FAM47E, AC084291.1, GPR137C, CLEC16A, NQO1, EP400P1, ENSG00000225407, RAB33B-AS1, MRFAP1L2, RUFY3, SUV39H2, EXOC4, PSMD14-DT, RNF181, AQP6, H4C4, PGS1, NAA80, BCCIP,
AC007100.1, TESPA1, SH3RF2, RNF20, ACAD9, CUTC, MBD1, SHBG, LINC02321, HCLS1, PSMB6, H2BC26, NOP9, LAIR1, MBTD1, LOC388282, SSR4P1, PRCC, MRPS33, SNHG25, SCN3A, LMF2, SPPL2B, TMEM14C, CDKN1B,
NACA, RTF2, GAN, SLC68A1, CEP104, ZNF345, SERAC1, CD69, CDK13, BRD3OS, CCNY, GSTA4, ENSG00000282381, DTX1, RPL11, AC134682.1, ENSG00000231480, ITGB7, THAP8, DYRK4, BRDT, ZNRF2, CCDC171, BCAS2, GPX1,
CALCOCO2, ATXN7L3B, LOC124903667, PDCL3, ENSG00000215483, GATAD1, ERCC6L, ACKR3, ZMYM2, RPS29, PNPO, LSM12, KDM4A, DUSP2, PTMA, RNU4ATAC18P, PRTFDC1, ANXA7, ENSG00000271616, GARRE1, UQCRH, ALDOC, MACO1, AC079447.1, ZNF518A,
AC006449.6, RLF, KLHL18, RPL22L1, JAG2, INTS8, DNASE1L1, POLD3, PRKRA, OTUD1, CHERP, MTA1-DT, C16orf54, PITX1, PALS2, RASGRP2, DPF1, STX11, ENSG00000228274, NDFIP2-AS1, WASF1, MAP3K6, ETV4, TRIAP1, PHTF2,
HTRA2, AC128687.2, TPRN, VPS36, LRRC8A, TAF7, SMIM13, ENSG00000141858, FOXD1, PIN1, ENSG00000263063, CIBAR1-DT, ENSG00000223503, TRUB2, SFSWAP, NFATC2, DNAJC9-AS1, GALNT4, TRIM9, EIF2AK3-DT, SFMBT2, TRAPPC2, RPA2, GFM2, AC108727.1,
ANKRD36BP2, LDHA, CCDC121, NHERF1, ANKRD50, RIPOR3-AS1, PKN2-AS1, ENSG00000249240, AC034238.2, KLHL5, LOH12CR2, GAR1-DT, FUT6, ANP32A, ENSG00000279329, CC2D1B, BCS1L, TIGD5, ENSG00000228839, RAB8B, INO80B-WBP1, APMAP, ADK, DDHD2, TMUB1,
MPV17, ANKMY2, TBCA, RNASET2, GMDS, AL732314.6, CYB5R5, MYO5A, MANBA, BNIP3L, COMMD8, PMF1, BAP1, AL359710.1, ENC1, NME9, TRBJ2-1, SEC31A, DCK, RAB35-AS1, LACTB2-AS1, SNAPC2, VPS16, ANKRD13D, SLC38A2-AS1,
RTN4, FAM187A, ARHGEF26-AS1, ZNF514, RBM4, MPG, ENSG00000270332, ZNF142, DCDC1, ATP5PF, HELQ, TNFSF10, SLC25A21, RPP38, KSR1, FBXL20, GRAP2, ENSG00000254483, ENSG00000262099, PRDX2, ENSG00000273179, CALB2, LOC101927344, NME6, SET,
SNRNP200, LRRC8C-DT, ENSG00000246889, TUBGCP3, ZNF225-AS1, GEMIN8, BOLA1, SRP9, NKIRAS2, ZNF526, DARS1, SFXN2, GOLT1B, STATH, NDUFB4, FAM86FP, TVP23B, H2AZ2-DT, ENSG00000267121, ZBTB20, ASAP3, AL359232.1, ZNF101, RFX2, CIT,
MRPL15, ZNF91, CHROMR, RPTOR, RAG2, DDX59-AS1, EP300-AS1, TRA2A, ECT2, RNU6-797P, TMEM63A, NAXE, STAT6, MIR4522, RNF114, AP5S1, HERPUD2-AS1, THY1, LOC107985020, HTR1A, RNF216, RAMAC, PLEKHG4, ATG4C, DCTD,
ENSG00000272916, PDZD8, SMIM15, ENSG00000236269, AL354919.2, ENSG00000279035, RPIA, MOSPD2, AUH, MAPKAPK2, SMC3, ARL5B, NETO2, USP24, TBC1D8-AS1, ZNF347, PELI3, AL627171.1, VIRMA, ENSG00000250909, BRME1, DHX33, RPS27A, AC010719.1, CDC20-DT,
ENSG00000246560, RNF6, SOCS5, MEIG1, ARHGAP31-AS1, RN7SKP192, SRGAP1, POLE, TMEM214, ZBTB21, CEBPA, PIGP, NUP50-DT, PIK3IP1, HNRNPUL2-BSCL2, RMDN3, DYRK1A, STXBP5L, RPUSD3, ENSG00000231840, ENSG00000255254, LARP4, WWC3, ZFP64, H1-10,
DCAF4, ERI2, U2SURP-AS1, CEP43, ZRSR2, NT5C3B, PSMA3-AS1, NAA50P2, MIRLET7IHG, ENSG00000188002, SURF4, LOC124900323, GTF3C2-AS2, MIR4734, TEPSIN, WDR45, ANKHD1-EIF4EBP3, SRM, CEP170, RPL35A, LCLAT1, GSTO2, CENPH, RWDD4, TIMM50,
IFI27L1, RPL13P5, RAP2A, CHAF1B, FRG1HP, CDPF1, DBF4B, ANKRD27, TRMT5, ANP32E, RNF149, C8orf82, ZFR, ASGR1, ACTR8, C5orf22, FRG1, C8orf58, ZDHHC12, C11orf96, ZMYND12, H2AC21, ARHGAP45, CFAP206, SYT5,
LCMT2, AC004771.3, NR3C2, KIAA0232, RHEBL1, TMEM144, ENSG00000224616, MAF, FKBPL, NUP155, AL449266.1, ENSG00000255326, ENSG00000271888, ATF6-DT, MAPK8IP2, HINFP, KYAT1, SNORA7A, DDX49, ARL6IP1, TRMT44, NDUFA3, CES3, C1orf198, ENSG00000275646,
SAFB, MKI67, COQ2, UHRF1, TEF, TYK2, DBI, OTULIN-DT, L3HYPDH, IZUMO4, EAF1, RAP1B, GFPT2, PRSS3P3, CFAP119, ENSG00000196741, AP002358.1, SHARPIN, THEM4, NCOA4, CCDC6, SIGMAR1, ENSG00000237980, ASH1L, GMPR2,
ZNF678, MAP6D1, N4BP1, GLYCTK, MATN1, AL137798.1, CYP2E1, CSNK1G2, TDG, DOCK7, TUBGCP4, GNG2, CD28, LRRIQ1, SCAMP1, EMC4, CAPN1-AS1, CFL1P1, MED12L, ZNHIT2, ZNF787, CCAR1, GRWD1, ENSG00000262304, GNAS,
AIG1, SLC25A35, ZNF703, NUFIP2, ENSG00000260007, ARPC3, SMCR8, CYB5D2, RBBP5, ENSG00000225979, IQCE, ADARB1, UFM1, PMS1, ENSG00000273541, KDM4B, EIF1B, GNAI2, HBEGF, MPDU1-AS1, MAFTRR, FAM234B, RNF103-CHMP3, RPL10, MRPS15,
BAG4, EARS2, PCYOX1L, LINC01703, SH2D6, ENSG00000268744, TXNL4B, LRRC8B, TMEM175, H3-3B, MIR4470, APH1A, ARHGAP25, RNU2-17P, CCSAP, B9D1, ENSG00000259522, AC099063.1, LIMA1, GPHRB, CDK16, RPL27, ENSG00000236790, SPTSSA, BLOC1S5-TXNDC5,
IFT27, RBMXL1, TGFB3, FAM32A, ENSG00000262728, RNF41, PIGX, PAQR8, UBXN2A, PPEF1, CHAC2, LONP2, RANBP9, DNAJC9, SLC60A1, SPIDR, PRKCB, ANKRD17, SNHG20, KDM4C, IFRD1, ANXA11, PRPF4, RAI1, SUGCT,
TUBGCP5, ENSG00000111780, ENSG00000233547, TM6SF1, TMED3, AC006511.4, ACAD11, C15orf62, GTF3C6, USP25, LRP12, ENSG00000230530, ERRFI1, ABCF3, AC137630.3, PSMA2, NRROS, C22orf46P, CTU2, BUD31, EPB41L5, GPR137B, MED13L, SUGT1-DT, SVOP,
CFAP20DC, HMGB3P22, HM13, ADPRS, ENSG00000278902, PRKCQ, ENSG00000226822, CSRNP1, RAB5C, ENSG00000278055, WWP1-AS1, TOLLIP-DT, DPF2, FBRS, CFAP251, ENSG00000272192, MAPK6-DT, PRPF3, PSMB2, PLA2G6, SCAMP3, ENSG00000267278, DCAF5, ENSG00000152926, CBX6,
XPC, ENTPD7, PPDPF, MCFD2, TMCC1, NT5C3A, C22orf39, CMTR1, APOLD1, HNRNPA2B1, SYT3, AADAT, TSHZ1, PIAS2, TXNDC12, SRPK1, CHKB-CPT1B, LYAR, SLC39A13, ATG10, ZFYVE26, ENSG00000256591, MAP4, GALNT11, ENSG00000250061,
TANC1, ANXA4, DNAJC17, FBRSL1, LINC03110, OMA1, C14orf119, SUDS3, UBAP1, ACBD4, CEP83-DT, HMGB2, DLGAP4, ENKUR, SERGEF, AGFG2, SAYSD1, FSD1L, GAB2, GLRA1, TMEM179B, LRSAM1, RPL23AP5, AC090912.3, COASY,
FBXL14, ATP6V1G2-DDX39B, ETFBKMT, DNM1, HNRNPK, SLC37A4, ENSG00000170919, RPS21, CRISPLD2, LEO1, ENSG00000273015, ZNF106, ENSG00000238058, ENSG00000272994, PPM1G, BCKDHB, RPL34, ENSG00000258924, IDI1, PLSCR1, EPS8L1, AC091180.3, ISY1, ENSG00000264300, DDX47,
MYL12B, CNIH1, AC027031.2, APTR, AC005920.1, UBE2B, PEX3, DZANK1, SAC3D1, ACAT2, PLEKHA5, POLR2F, WDR53, ZSCAN32, ENSG00000214121, DUBR, IAH1, SLC7A8, CARS1, LACTB, AC016257.1, EHMT2, UNC13B, PTPN6, AASDH,
NRBF2, SCAMP2, ENSG00000255136, KBTBD8, ENSG00000259242, TRBJ1-2, BLOC1S3, MAP3K1, NOTCH1, UNKL-AS1, FYB1, LIMK2, MICAL1, AC021016.3, OR10X1, AHSA1, TTC9C, Z99572.1, BOLA3-DT, ZNF628, PMM1, ETHE1, OAZ2, ENSG00000228043, SSC4D,
RAP2C-AS1, ZMAT3, LMAN2, SMNDC1, MRPL35, LSM2, TBXAS1, KCNA3, COX10-DT, JCHAIN, FBXL4, PLPP5, TP53TG1, SWT1, POLR1G, PPT1, CACNA1G, AC133550.3, RPLP0, KIAA1671, TAF12, ENSG00000274915, ZNF160, SPECC1-DT, STK17B,
CCDC15, PPM1J, AL022157.1, KIF13B, TUBGCP2, PSMG1, DKC1, CDC16, MRPL2, GOT1-DT, PCGF3, ZMAT1, TWF2-DT, ANAPC1, ZNF138, ZNF326, OSBP2, ZNF331, MTAP, FH, KDM1A, CERK, FAM124A, DNAAF11, BAG1,
CARD8-AS1, SRFBP1, OTULIN, ENSG00000234174, KLHDC3, ATP6V0B, MON1A, ENSG00000231584, NEK4, DNAJC14, TANGO6, ENSG00000198211, LOC124907725, RAB37, ENSG00000258655, IQSEC1, PRDM11, SLAIN1, MOK, ATP2A1, P2RX4, C12orf43, AC048341.2, THBS3, CREBL2,
EPHA5-AS1, UQCR11, BAK1, DOCK3, ZDHHC16, MAP3K10, CWC22, SLC19A1, AP001107.5, PRRT4, IFI44, THBS4, ATP6V1F, ENSG00000226856, PRR3, SLC17A5, XPO4, HPS5, TOMM20L, LOC101929408, GCSAM, STK10, XPR1, SUSD4, ABLIM1,
AP001046.1, CNOT11, ENSG00000277142, SYT7, TCTA, AC010198.1, RDH13, SASH3, MARK3, FHIT, LINC01315, CNTLN, CWC25, AC103591.3, TECR, NTNG2, GIPR, SPOP, NPW, SLC25A4, NCBP3, ENSG00000267654, SZRD1, ENTREP3, PCDHGA10,
TRAPPC9, ENSG00000272476, AKAP9, RPAP3, POU4F1, ASTE1, PDHA1, TMPO-AS1, ANXA2, PA2G4, OST4, ZNF664, USP11, MIR6855, CD46, RNA5SP63, QRICH1, MTHFS, COPS3, STAT5B, MGAT5, FHL3, ZNF271P, FBXO28, AC004054.1,
AC104389.5, MACF1, C3orf86P, CSK, PIGU, RETNLB, MCCC1, SMAD2, TPX2, ABITRAM, CSE1L, VAV2, CISD3, PELP1, ENSG00000256206, LRRC41, TTC8, CDK5RAP1, TRAPPC11, HAUS5-DT, ITFG2, BLTP2, TMEM14B, PLPPR2, MT2A,
PHF10, ENSG00000251516, SHLD3, DCUN1D1, KIF9, RABIF, ENSG00000245958, DPH2, ZNF816, RANBP6, SNX32, HIPK1-AS1, ZBED5-AS1, SLC25A20, TOP1, PKIA, DHX15, ENSG00000253633, MRTFA, CDHR2, COTL1, KIF23, DUSP14, PAK4, ENSG00000257303,
SDHAP1, RNF212, RBM23, BUB1B, RNU6-8, KRTCAP2, BTG3, UQCC5, RPL8, AC092119.3, DDB2, ENSG00000280991, MYG1, DDI2, GAPDHP46, CEP63, GSE1, SDCCAG8, RNF145, PISD, CDV3, ENSG00000260774, FAU, ZNF766, ENSG00000283189,
DNAAF3, MAEA, TPRXL, RPS17, EFHD1, PCNT, PPP6R2, FHIP2A, MCF2L2, IGLV3-27, CUL4A, HLA-C, CCL3, NARS2, DEGS1, FIGNL1, LGMN, CDK5, CARS2, IBA57, TSPAN33, ENTPD6, CHD6, FAF2, BRD7,
AC011498.1, ENSG00000260874, AL136115.2, C9orf40, N4BP2L2, DUSP18, ENSG00000173366, TMEM39A, CAPNS1, OTUD3, ENSG00000258539, RTP4, ENSG00000182109, PIGQ, GADD45G, MED16, ABAT, ADAM15, ANKRD37, ENSG00000223745, TLCD3B, GTSE1, EOLA1-DT, GTPBP8, LENG8,
TSC2, ANKRD44, MTFR1, DLD, ARMC10, ITGB3, MEPCE, ARPP19, MREG, KARS1, RSAD2, NSUN6, ACADSB, MIER1, LIN54, TMEM11, AP2A1, ZNF668, SC5D, HVCN1, MYCBP, SPON2, ZNF587, KIF6, OAT,
ENSG00000169093, C9orf163, RHOC, LRRC58, PYGO2, LINC00863, ATP6V1G2, MTHFD1, PATL1-DT, ATP13A2, INTS5, LDAH, ENSG00000257327, FKBP5, DAP, MYH9-DT, LOC124900202, RASGRP1, FRG1BP, RIOK3, ASH2L, LBR, FAAP100, SLC29A1, PLEKHA8,
PSMD10, PWP1, ICMT-DT, CCNA2, HIC1, AP000911.1, MAP3K7CL, ENSG00000259003, C10orf88, ARAF, SSBP3, TJAP1, RNF220, AC004584.1, HAUS5, ENSG00000228323, CTSB, KCNK6, APPBP2, RETREG1, HSD11B1L, ACTR3B, RAB18, MDM2, LRRC8C,
RSRC1, SULF2, TRIP11, EMC6, TMEM39B, MTMR4, ZBTB22, CDC42BPA, TOMM7, GSK3B-DT, TRANK1, FLNA, SUMF2, MIR1289-1, SLC9B2, ACSL6, DPF3, H2BC12, SNRNP70, AC008735.2, PFN2, LIN37, KCNN3, ENSG00000243501, MR1,
TUB, AC069148.1, KLF15, EPHA5, MT-ND4, CDC25A, POLE2, HMGN5, USP35, BMPR1A, RRM2, ITGB1, BIRC5, ZCCHC7, C22orf23, OPA1, RBM19, JPX, NSMCE3, ZNF143-AS1, GFM1, UBE2L6, ENSG00000251396, CCL5, TANGO2,
ATP1A1-AS1, AKAP17A, ANKRD36, DCTN3, FBXW5, ATP5F1C, ENSG00000224086, ENSG00000277108, MROH1, ZBTB45, DIPK1A, VPS53, RACGAP1, LRRC28, RN7SKP9, NUDT9, STX5-DT, DNAJB1, RSU1, RAB7A, ELMO1, LRRC59, ENSG00000272931, AC010336.1, LOC124904154,
ARL4C, RRS1-DT, HMGN4, ZNF843, GNL2, FAM133B, NKAIN1, ZHX1-C8orf76, AC019080.5, ENSG00000268107, MUC1, POLR3G, IGHMBP2, ARHGAP24, METTL4, TBCC, SDF2, MPHOSPH6, SP1, LSG1, RPS14, SAP30L-AS1, ENSG00000229989, ENSG00000271538, TROAP,
SERPINI1, CAMSAP1, OSGIN1, TYW1, ASCC2, DGKA, TMEM63C, LOC100507250, KCTD7, VPS18, AKAP13, ZC3H15, VMA22, SS18L1, ZNF23, ENSG00000275294, RPL37A, CCDC196, KIF3A, MIR210, SNORD1C, LINC01607, RPL18A, CRYBB2P1, NASP,
MLLT10, FRAS1, FBXO30, WBP2, PHB2, PCP4, RAB28, TMEM169, DDX31, AGAP3, IFI16, GTF2IP4, PAN3, PLSCR3, NDUFC1, SERTAD3, LOC124902828, AL139288.1, H2AX, ATF4, ERICH6, AC145285.6, CDHR3, PI4KB, IMMP1L,
KRIT1, FBXO43, USP28, LINC02982, FAM220A, HSD17B10, TP53BP2, ACVR1B, SPACA5, HEXD, ZNF623, ENSG00000197943, ICA1, ABHD14A-ACY1, TGIF2, RASL10B, VAMP7, PCM1, AP3M1, MALT1, BTBD3, BMP8A, SMIM20, RAD51D, MAU2,
ENSG00000257341, SMPD2, SUGP2, ENSG00000272438, ENTPD5, ENSG00000264138, HMGXB3, PDXP, PATL1, EOLA1, ISCU, ENSG00000235944, MIRLET7I, AL035701.1, RPUSD2, NOC2L, SURF2, KPNA3, MRPL11, UBAC2-AS1, AC068831.6, PRMT2, PAG1, TRPM7, CTNNA1-AS1,
PCNX3, ALMS1, CATSPERG, ENSG00000267422, SYT9-AS1, AC005332.6, APC, ENSG00000264772, TAF8, FAM86HP, ZNF148, FCF1, RAC1, RIC8B, MIR6853, RWDD2A, ENSG00000269533, ENSG00000261056, EEF1AKMT1, RFWD3, DCTN2, NKTR, ENSG00000257221, PHLDA3, TRAV12-2,
UBXN6, SECISBP2L, ORMDL2, LTV1, ABCF2, LOC124901449, CLIC1, ENSG00000272556, ENSG00000237990, ENSG00000280571, USF1, DDHD1-DT, AK1, ZFAND6, ENSG00000242073, ENSG00000272888, RAB11FIP3, ADORA3, SMIM30, XPOT, GPR152, OARD1, FERMT3, C3orf18, RABGAP1L-DT,
ANKHD1-DT, FAM162A, FAN1, DGAT2-DT, PYM1, RUSF1, CNPY2, DENND1B, FMO4, MCTS1, PSME3, GSKIP, TAP2, ENSG00000258285, RBSN, GPN1, DNMT1, AP3D1, SAXO6, RN7SL541P, ZDHHC21, IST1, INKA2, MINPP1, ENSG00000245910,
RCAN1, IL5, KDM5C, PTPN4, SP100, SBDS, EFNA3, SNORD45C, TECPR2, OTOA, ENSG00000263307, ZBED8L, CNPY4, PRDX3, OTUD7B, AL442128.2, USP3-AS1, ENSG00000266929, ZNF180, AC016687.2, RBM25, AC011933.4, FLYWCH1, AQP3, PARS2,
MZT2A, MAT2B, LINC02846, RPL36, AKAP3, LINC00589, TFB1M, SLC2A1, MAGEF1, NOL10, NCSTN, DNAAF19, ARFGAP2, TDRKH, STK16, ENSG00000228512, TSKU-AS1, AC092535.4, ZNF280C, PUF60, PAFAH1B3, ATP5IF1, RPL34P10, BFAR, NT5DC3,
CTNNA1, NUDT5, NOL8, CA13, ENSG00000233975, PROCA1, FCMR, ENSG00000271855, PACSIN2, XAB2, CENPT, PROSER3, BEST3, CTR9, ENSG00000237054, FLT4, AC012358.3, BAHCC1, ENSG00000234620, PRP4K, NEMP2, MYL6B-AS1, CAMTA2, ENSG00000240050, GRK4,
LINC02709, USE1, AASS, ENSG00000263884, ANKRD2, CSNK2B, GLB1L3, ACD, SLC31A1, CCDC159, ENSG00000221990, UBA1, GIMAP6, ENSG00000283563, ENSG00000205579, USB1, NCOA7, GNB5, HEATR5B, CDR2, MRPS10, FABP5P3, GSS, CHURC1, C19orf48P,
FIBP, MAP3K14, CLN5, WASL-DT, ENSG00000233203, CRLF1, ATP6AP1-DT, MIR3180-4, ENSG00000255073, AC005288.1, PPIL3, TPI1, MARF1, SPAG9, WDR48, FAM133GP, ATAD3B, ENSG00000259060, FAM169A, PRADC1, MFN1, FAM174B, SCAANT1, EFCAB14, TRIM35,
SLC25A42, MEGF9, THAP4, SHOC2, PSMA7, EPHB3, RNU6-9, EXOG, ING5, ENSG00000279601, FBXO7, ETNK1, VDAC1, SORBS2-AS1, CA10, SLC30A4, AC004825.2, RAP1GAP2, MROH8, ERCC6L2-AS1, LINC01816, SYMPK, SOX1, ZNF212, USP14,
PGLS, SNX10, UBR1, SLC25A44, RABGEF1, CUX1, RNU5A-1, ENSG00000275348, C6orf47, EIF1, RCL1, SPRY2, WBP1, RCN2, OSGIN2, TMEM68, ATG16L1, ENSG00000226200, AOX2P, WDTC1, ODAD3, ENSG00000224505, ZNF559-ZNF177, TMEM234, HIBADH,
CCDC32, DNAJC30, AL731577.2, HPS4, SYPL1, ERVK3-1, CCDC177, EEF2KMT, ENSG00000214999, ADCY3, CKAP2, DTWD1, RCOR2, ADGRB2, WDR5B, RN7SL172P, RPL17P41, GTF3C1, NR2C2AP, GSK3B, PPP4R4, SOD1, SLC4A5, NDUFS1, MCRS1
